# arachidonic acid binding (GO:0050544)

Organism: Mus musculus
Source: miEAA, GO Annotations indirect mature

microRNAs (8):
mmu-let-7b-5p, mmu-miR-129-5p, mmu-miR-146a-5p, mmu-miR-21a-3p, mmu-miR-27a-3p, mmu-miR-27b-3p, mmu-miR-7a-1-3p, mmu-miR-7a-2-3p
